Organism: Caenorhabditis elegans
Source: Alliance of Genome Resources curated wild-type expression

Genes expressed here (1):
- dig-1 (Mesocentin): (Nematoda Life Stage, in situ reporter) PMID:16887823

Structure: SM1R.pa
post-embryonic cell of pedigree SM1R.pa
Identifier: WBbt:0007306
Parent terms: is a post-embryonic cell
